# abnormal cervical atlas morphology

Organism: Mus musculus
Source: Mouse Genome Informatics, Mammalian Phenotype annotations of single-gene genotypes

any structural anomaly of the first (topmost, C1) cervical vertebra which supports the globe of the head

Genes whose perturbation gives this phenotype (33):
- Cbx2 (chromobox 2): Cbx2<tm1Cim>/Cbx2<tm1Cim> PMID:9043087
- Ccn2 (cellular communication network factor 2): Ccn2<tm1Kml>/Ccn2<tm1Kml> PMID:12736220
- Cdx1 (caudal type homeobox 1): Cdx1<tm2Lhn>/Cdx1<+> PMID:17537796; Cdx1<tm2Lhn>/Cdx1<tm2Lhn> PMID:17537796; Cdx1<tm3Lhn>/Cdx1<+> PMID:17537796; 1 more
- Chtop (chromatin target of PRMT1): Chtop<tm1a(EUCOMM)Wtsi>/Chtop<tm1a(EUCOMM)Wtsi>
- Fgfrl1 (fibroblast growth factor receptor-like 1): Fgfrl1<tm1.1Ptew>/Fgfrl1<tm1.1Ptew> PMID:19383940
- Foxc1 (forkhead box C1): Foxc1<ch>/Foxc1<+> PMID:5500588
- Fstl1 (follistatin-like 1): Fstl1<tm1.2Mvdh>/Fstl1<tm1.2Mvdh> PMID:21826198
- H13 (histocompatibility 13): H13<tm1b(KOMP)Wtsi>/H13<tm1b(KOMP)Wtsi>
- Hoxb (homeobox B cluster): Hoxb<tm1Brd>/Hoxb<tm1Brd> PMID:10885747
- Hoxd1 (homeobox D1): Hoxd1<tm1Ddu>/Hoxd1<tm1Ddu> PMID:11511348
- Hoxd3 (homeobox D3): Hoxd3<tm1Mrc>/Hoxd3<tm1Mrc> PMID:7910549; Hoxd3<tm2Mrc>/Hoxd3<tm3(Hoxa3)Mrc> PMID:10688203
- Hoxd4 (homeobox D4): Hoxd4<tm1Bhr>/Hoxd4<tm1Bhr> PMID:7750651
- Kat6a (K(lysine) acetyltransferase 6A): Kat6a<tm1Avo>/Kat6a<tm1Avo> PMID:19922872
- Kmt2a (lysine (K)-specific methyltransferase 2A): Kmt2a<tm1Vss>/Kmt2a<+> PMID:11536426
- Mbtd1 (mbt domain containing 1): Mbtd1<tm1Homy>/Mbtd1<tm1Homy> PMID:21252303
- Mllt3 (myeloid/lymphoid or mixed-lineage leukemia; translocated to, 3): Mllt3<tm1.1Thr>/Mllt3<tm1.1Thr> PMID:12242306; Mllt3<tm1Thr>/Mllt3<tm1Thr> PMID:12242306
- Nkx3-2 (NK3 homeobox 2): Nkx3-2<tm1.1Tlu>/Nkx3-2<tm1.1Tlu> PMID:10572046; Nkx3-2<tm1Tno>/Nkx3-2<tm1Tno> PMID:10886375
- Npr2 (natriuretic peptide receptor 2): Npr2<pwe>/Npr2<pwe> PMID:23065701
- Pax1 (paired box 1): Pax1<un-i>/Pax1<un-i> PMID:16093716; Pax1<tm1Neu>/Pax1<tm1Neu> PMID:9671740; Pax1<tm1Neu>/Pax1<+> PMID:9671740
- Pds5a (PDS5 cohesin associated factor A): Pds5a<Gt(RRM243)Byg>/Pds5a<Gt(RRM243)Byg> PMID:19412548
- Pkdcc (protein kinase domain containing, cytoplasmic): Pkdcc<tm1Hssk>/Pkdcc<tm1Hssk> PMID:19097194
- Polb (polymerase (DNA directed), beta): Polb<tm1a(KOMP)Wtsi>/Polb<tm1a(KOMP)Wtsi>
- Psip1 (PC4 and SFRS1 interacting protein 1): Psip1<Gt(betageo)1Hgs>/Psip1<Gt(betageo)1Hgs> PMID:16980622
- Rarg (retinoic acid receptor, gamma): Rarg<tm1Ipc>/Rarg<tm1Ipc> PMID:7607067
- Ring1 (ring finger protein 1): Ring1<tm1Mvi>/Ring1<tm1Mvi> PMID:11060235; Ring1<tm1Mvi>/Ring1<+> PMID:11060235
- Rpl38 (ribosomal protein L38): Rpl38<Rbt>/Rpl38<+> PMID:8995757
- Ski (ski proto-oncogene): Ski<tm1Cco>/Ski<tm1Cco> PMID:9284043
- Sp3 (trans-acting transcription factor 3): Sp3<tm1Sus>/Sp3<tm1Sus> PMID:11472836
- T (brachyury, T-box transcription factor T): T<c>/T<+> PMID:5906493
- Tbx1 (T-box 1): Tbx1<tm1Pa>/Tbx1<tm1Pa> PMID:11242110; Tbx1<tm1(Fgf8)Vite>/Tbx1<+> PMID:16696966
- Tbx15 (T-box 15): Tbx15<tm1Akis>/Tbx15<tm1Akis> PMID:15652702; Tbx15<de-H>/Tbx15<de-H> PMID:15728667
- Tbx6 (T-box 6): Tbx6<rv>/Tbx6<rv> PMID:4073528
- Wnt9a (WNT family member 9A): Wnt9a<tm1.1Chha>/Wnt9a<tm1.1Chha> PMID:16818445; Wnt9a<tm2Chha>/Wnt9a<tm2Chha> PMID:16818445

Further genes annotated to more specific terms (19):
Cdk10, Chrd, Fgfr1, Hoxb2, Hoxb3, Hyal2, Ift140, Pcgf6, Pgap4, Phc2, Rai1, Rara, Rarb, Sh3pxd2a, Shh, Tasp1, Tbx18, Tcf15, Tshz1

Identifier: MP:0004607
Synonyms: abnormal C1 vertebra morphology
Parent terms: is a abnormal cervical vertebrae morphology
Child terms with annotated genes: abnormal ventral tubercle of atlas morphology (4); abnormal arcus anterior morphology (10); fusion of atlas and odontoid process (10); split cervical atlas (4); fusion of atlas and occipital bones (13)
